Organism: Bos taurus
Source: Gene Ontology annotations
Aspect: molecular function
Evidence codes: IBA biological aspect of ancestor; IEA electronic annotation; ISS sequence or structural similarity

Genes annotated directly (2):
- A0A3Q1LND7: enables, IBA; IEA
- UBXN7 (UBX domain protein 7): enables, IBA; IEA

Genes annotated directly: enables, IEA (49):
- ADAM17 (ADAM metallopeptidase domain 17)
- AMFR (autocrine motility factor receptor)
- ASCC2 (activating signal cointegrator 1 complex subunit 2)
- AUP1 (AUP1 lipid droplet regulating VLDL assembly factor)
- CUEDC1 (CUE domain containing 1)
- CUEDC2 (CUE domain containing 2)
- CXCR4 (C-X-C motif chemokine receptor 4)
- DHX16 (DEAH-box helicase 16)
- EPS15 (epidermal growth factor receptor pathway substrate 15)
- FAAP20 (FA core complex associated protein 20)
- FAF1 (Fas associated factor 1)
- GGA1 (golgi associated, gamma adaptin ear containing, ARF binding protein 1)
- GGA2 (golgi associated, gamma adaptin ear containing, ARF binding protein 2)
- GGA3 (golgi associated, gamma adaptin ear containing, ARF binding protein 3)
- HDAC6 (histone deacetylase 6)
- LOC786363 (tumor susceptibility gene 101 protein)
- MARCHF7 (membrane associated ring-CH-type finger 7)
- MDM2 (MDM2 proto-oncogene)
- MVB12A (multivesicular body subunit 12A)
- N4BP1 (NEDD4 binding protein 1)
- N4BP2 (NEDD4 binding protein 2)
- NBR1 (NBR1 autophagy cargo receptor)
- NEDD4
- NOD1 (nucleotide binding oligomerization domain containing 1)
- NUP62 (nucleoporin 62)
- OTUB1
- RBCK1 (RANBP2-type and C3HC4-type zinc finger containing 1)
- REV1 (REV1 DNA directed polymerase)
- RNF19B (ring finger protein 19B)
- RNF31 (ring finger protein 31)
- RNF8 (ring finger protein 8)
- SIRT2 (sirtuin 2)
- SMAD3 (SMAD family member 3)
- SMARCAD1 (SWI/SNF-related, matrix-associated actin-dependent regulator of chromatin, subfamily a, containing DEAD/H box 1)
- STAM (signal transducing adaptor molecule)
- STAM2 (signal transducing adaptor molecule 2)
- TAB2 (TGF-beta activated kinase 1 (MAP3K7) binding protein 2)
- TAB3 (TGF-beta activated kinase 1 (MAP3K7) binding protein 3)
- TNFAIP3 (TNF alpha induced protein 3)
- TOM1 (target of myb1 membrane trafficking protein)
- TOM1L1 (target of myb1 like 1 membrane trafficking protein)
- TOM1L2 (target of myb1 like 2 membrane trafficking protein)
- TOP2A (DNA topoisomerase II alpha)
- TP53INP2 (tumor protein p53 inducible nuclear protein 2)
- TRIM32 (tripartite motif containing 32)
- UBR5
- UBXN1 (UBX domain protein 1)
- USP5
- VPS36 (vacuolar protein sorting 36 homolog)

Genes annotated directly: enables, IEA; IBA (4):
- HGS (hepatocyte growth factor-regulated tyrosine kinase substrate)
- TOLLIP (toll interacting protein)
- UBAP1L
- UBAP1

Genes annotated directly: enables, IBA (13):
- BUB3 (BUB3 mitotic checkpoint protein)
- RAD23B (RAD23 homolog B, nucleotide excision repair protein)
- UBXN2A (UBX domain protein 2A)
- FAF2 (Fas associated factor family member 2)
- VPS28 (VPS28 subunit of ESCRT-I)
- WDR48 (WD repeat domain 48)
- RAE1 (ribonucleic acid export 1)
- DNAAF10 (dynein axonemal assembly factor 10)
- NSFL1C (NSFL1 cofactor)
- OTUB2
- UBXN10 (UBX domain protein 10)
- RAD23A (RAD23 homolog A, nucleotide excision repair protein)
- UBXN8 (UBX domain protein 8)

Genes annotated directly: enables, ISS; IEA (5):
SPRTN, USP13, RNF168, NOD2, USP16

Further genes annotated to more specific terms (1):
- IKBKG (inhibitor of nuclear factor kappa B kinase regulatory subunit gamma)

GO term: ubiquitin binding
Binding to ubiquitin, a protein that when covalently bound to other cellular proteins marks them for proteolytic degradation.
Identifier: GO:0043130
Parent terms: is a ubiquitin-like protein binding
Child terms with annotated genes: linear polyubiquitin binding (2)
